Organism: Arabidopsis thaliana
Source: Plant Cistrome DAP-seq (O'Malley et al. 2016) (part 1 of 3)
Assay: DAP-seq on native, methylated leaf genomic DNA
Peaks: 27922
Target rule: peak summit from 1,000 bp upstream to 200 bp downstream of the gene start

Genes with a peak near their start (9832):
AT3G04540, AT1G70740, HST, SAMTL, LCR45, AT4G39860, PTR5, AT2G17830, AT1G01310, AT3G51171, AT3G27200, VAMP728, EMB3135, AT2G44210, AT1G71850, EXL5, WAKL1, LCR36, VAM3, RSH1, AT5G09760, AT5G64460, AT1G15640, AT4G29654, AT3G55665,
AT5G59790, AT3G29255, AT2G45434, MIRO3, AT5G57730, AGD13, REV3, AT1G11920, AT5G48460, NRPE3B, CDT1A, AT3G01890, AT3G57380, AT2G30115, AT1G48440, AT1G23100, AT1G56610, AT1G47765, TET8, AT4G02550, AT5G56420, AT2G04860, AT3G02242, SNL3, AT2G43250,
REN1, G18E, AT1G14590, AT5G53588, AT2G16200, AT2G23755, AT4G02733, AT5G45850, RAB8, HA7, AT3G07150, DEG2, AT1G66852, AT2G23834, AT1G77530, AT5G25490, AT2G01970, emb1345, AT3G47480, AT2G44220, EXPA5, ARGAH2, AT4G37420, WPP3, AT5G67640,
AKR4C11, AT2G06002, AT1G78460, AT2G21760, AT3G62220, AT3G07670, AT5G41140, AlaAT1, AT3G63210, AT3G01060, BCAT3, AT1G22010, UPL5, AT5G65360, AT2G02640, AT1G55152, cpHsc70-2, AT3G02880, AT3G62950, AT5G35950, AT2G21187, AT1G49260, AT5G10290, CYCD5;1, AT1G52070,
AT1G13635, Erv1, SDG4, SVB, AT1G01180, PAP13, AT1G12855, AT4G15460, PAN, SQP1, AGL33, AT1G77680, NG1, AT5G42146, AT2G45340, AT1G29952, AT2G18770, NAC6, JAZ5, MAP1B, AT5G38270, AT2G22580, AT5G20110, SEC15A, AT5G55132,
AT4G37950, AT2G12935, ANAC026, AT5G37470, AT3G43670, AT4G22170, XBAT32, AT2G42480, YSL6, AT2G15730, GPAT6, AT3G10510, AT4G02300, AT5G37740, AT5G09800, PROPEP3, AT4G23490, AT3G22020, LSH4, AT5G61170, AT4G34500, GolS10, AT2G22122, AT3G01250, AT4G18540,
AT3G17140, AT3G44840, ATN1, AT2G28540, AT3G25910, CH1, AT4G32610, AT3G14240, SWP, AT5G51030, AT1G13610, AT1G29120, EMB1080, MSL9, AT5G21970, AT4G22630, AT5G44530, AT1G20910, AT3G28193, AT1G53420, AT4G23720, KOB1, ARR11, DNF, AT4G03200,
AT1G18170, SWEET7, RALFL10, AT1G60410, AT3G26950, SWI2, MHX, DRNL, AT5G01070, AT4G30690, HIT3, AT1G03070, AT5G04000, AT5G16740, SFR2, PUB29, AT5G47550, BPC7, AT1G14040, AT3G49040, AT5G53570, AT4G25030, AT5G02830, AT4G21366, UBP23,
BG3, AT1G14686, GATA1, SPD1, NADP-ME3, AT2G47540, PEX11C, AT2G34350, AT5G01380, AT3G49490, AT1G47485, APR3, AT2G03505, CYP79A3P, AT5G60700, ABCC7, AT3G18350, AT5G13660, AT2G41231, AT5G02025, VRN2, AT5G24460, AT5G38080, AT5G66940, AT3G15260,
AT1G25240, AT4G22730, SAMC1, SOT7, TOC64-V, AT4G14730, AT1G72420, AT5G37710, AT1G47670, AT1G55430, SHA1, AT3G28640, AT4G09830, AT4G29620, AT1G07135, AT1G09880, AT5G44970, AT1G22930, COBL1, XTH2, AT4G27930, MKP2, FBS4, AT4G18905, LUP5,
CYCP4;1, TRX5, ACS4, CRK1, ECT9, AT2G01560, FMO GS-OX5, AT1G75770, AT4G08640, AT1G63250, PROPEP2, AT1G22460, AT3G11110, EMB2816, AT1G80540, AGL23, CER4, DTA2, AT3G22970, AT5G39370, AT1G14730, AT2G40095, AT1G63840, AT5G54420, AT1G53163,
AT1G49560, IKU2, AT1G43900, AT3G48745, AT5G04780, GAI, AT5G64030, AT3G10912, AGL98, AT5G56200, AT3G05000, AT3G52660, PDLP3, AT5G33370, KNAT7, GSTU15, CBF1, CYP81K2, AT3G24610, scpl21, AT4G26390, AT5G20970, CYCD2;1, GSL03, AT3G53235,
AT3G43431, FBR12, AT3G47580, AT5G55900, AT1G77682, AT2G44175, AT5G01280, AT1G57830, AT1G75740, AT1G36510, AT1G43810, AT5G35540, MIR172b, RKD2, AT4G13968, AT1G22490, AAP5, ARSK1, AT3G12020, MPK16, UMAMIT29, AT3G62097, AT3G08947, AT3G58320, CRS1,
AT2G42290, FT, AT3G20490, AT1G30200, LCR12, AT4G08485, PAP2, AT4G10230, NGA3, AT5G54585, AT3G09060, AT1G20940, WRI1, ADF1, AT4G29270, AT2G37650, COR15B, AT1G26970, LNG1, CYCD7;1, SWEET16, AT1G45243, RBOHB, MUR3, AT1G51355,
AT1G49050, AT1G75760, bZIP70, EXO70H1, SESA5, AT2G31940, ARAC5, PIN1, AT2G24040, AT1G26930, AT4G09810, AT3G17750, AT2G02060, AT5G42150, SWEETIE, BTR1L, AT3G01010, AXS1, BRL2, SKdZeta, AT1G66530, AHP2, SWEET11, AT5G53720, AT5G42430,
ESP, SUVH1, AT5G08505, AT4G02750, AT3G26747, AT1G33880, AT4G38050, BAC2, GL2, AT4G21926, AT1G34520, AT5G61720, AT2G22930, AT4G02120, AT1G67350, AT5G15560, PGR3, AT1G65907, AT3G16080, AT1G31240, GGP3, AT5G03500, FH6, ACS5, LURE1.1,
RL5, TCH2, AT3G10530, SIP1, AT1G78480, NPC1, AT2G26920, IQD29, LBD25, PIP2B, AT5G46150, SINAT2, HEXO2, AT2G27180, PRR9, AT2G47050, AT2G26620, AT4G33666, GONST4, AT4G32920, MYB76, TLP2, RS40, HO2, AT2G25737,
AT2G41312, OBE2, AT2G04480, AT4G16560, ATTPPA, AT5G05330, AT5G62890, AT5G10370, AT5G25400, AT2G13900, AT4G30450, MIR166f, AT1G54980, AT5G49870, AT5G57625, AT1G66620, AT5G23400, AT3G47160, AT1G31450, AT2G30220, AT1G75810, AT5G62770, ABCG20, AT4G24590, AT2G33255,
AT5G11230, AT1G56670, QWRF4, AT2G41475, AT5G04250, ERS2, MKK9, CDG1, FMO GS-OX2, scpl1, ATG6, AT3G43980, AT2G15610, XIG, PYD4, NADP-ME2, AT5G44380, AT1G30690, YUC11, PDE135, AT3G55677, KCS3, NUDT18, MYB84, MYC2,
AT1G36230, AT1G21928, AT4G17830, AT-HSFB2B, NAKR2, AT3G29791, AT5G07230, AT1G42525, AT3G12190, AT3G42130, AT1G67430, TRZ4, AT3G14075, Lhca5, CYC3B, AT4G16220, AT4G25160, AT3G06660, GSL8, AT3G49960, BARS1, LAC7, MYB81, AT5G64110, Cand8,
IAA10, AT1G37113, PROPEP6, AT2G20597, PP2CG1, NHX1, TBL20, MAX2, ENODL3, IAA15, AT4G02410, AT5G19740, MPK3, AT3G61770, AT1G59920, MEE66, AT1G34315, AT5G64430, RBL1, TAS3b, AT1G55460, GSTF14, MYB4, AT5G18260, AT1G52560,
ATL4, AT3G21215, WAG2, SOT16, AT5G62350, AT5G17360, AT1G05120, AT5G34869, TBL3, AT1G06930, EDA1, scpl30, AT5G28960, AT5G14120, AGL49, AT4G13490, AT4G35870, AAH, ARI16, XTH18, FBH1, AT4G19750, AT3G62336, AT1G02810, AT3G23750,
AT1G24250, AT5G02580, AT5G15950, AT5G35460, AT5G63180, SAD1, RGP4, KCR2, AT5G35732, PAP18, OBP2, AT1G03540, CYP79C2, AT2G28310, AT5G62760, AT1G60400, AT5G30495, AT3G21460, RCI3, AT5G35690, NAI2, cPT9, ALDH2C4, AT5G38830, MYB66,
AT3G24510, AT1G51538, AT1G44835, RPS15AD, GFAT, AT4G38310, AT4G18440, AT5G41690, AT4G32230, AT5G42310, AT5G20870, IAA2, AT1G49460, AT1G36060, AT2G26380, FdC1, CPL3, PGR7, AT4G28370, AT1G76620, bZIP48, AT5G42050, FMO, AT2G19320, AT1G76010,
AGL46, BRK1, AT3G12345, AT1G53282, AT4G27654, PP2A-2, AT5G65609, AT5G42930, AT4G36790, AT2G30460, SVL2, AT4G36750, AT3G21490, AT5G39010, AT3G17350, AT2G45290, AT3G03852, AT4G21630, Kin3, GI, SHV3, CYP71B21, CNGC8, AT5G62627, AT1G15810,
CXE18, PAP29, PUM6, AT5G59410, AT3G27420, AT1G06925, BAP2, SEX4, AT2G20870, AT1G14430, PRF1, AT1G04350, SCA3, AT1G62760, ABCI15, PDF1, RRTF1, AT1G27385, AT5G45910, PRORP3, AT1G64380, CXE12, AT1G74990, Hsp89.1, AT2G42100,
AT3G21100, UCP5, MBR2, AT3G59290, AT1G54450, AT1G21520, TTN7, CIP4.1, CNGC18, AT1G18660, BSK2, AT3G19030, AT2G46160, AT2G47340, STY2, SUB, BBX27, AT1G50730, AT4G19220, AT2G33890, AT3G14780, AT3G49300, GAUT13, AT3G13660, TLP6,
AT4G15960, CPK14, AT1G59833, AT5G18090, FUT12, AT5G60335, MEF22, RSR4, AT3G21620, AT1G56230, CKX3, AT4G11910, AT5G18404, AT3G58795, AT3G24210, AT1G67510, MYB112, AT2G02690, AT5G14480, AT1G10140, AT4G13600, ZF14, AT3G54780, MIR165b, PSAL,
AT5G08510, AT1G09812, AT2G28010, AT4G14390, AT2G46662, PUM17, AT5G53100, PPR40, AT3G29636, PUP17, ABCB12, SCRL17, AT2G27410, AT1G43310, IM, AT4G29103, AT5G17470, AGL80, AT1G47389, AT1G52440, AT3G25410, AT1G75640, XW6, B160, CRK39,
AT4G14160, WRI4, AT3G60910, AT2G01600, AT3G10290, AT1G03610, PAS1, AT1G08985, AT5G61190, APRL6, AT1G67060, DAF1, AT5G09975, AT1G68410, AT4G06639, AT5G01860, AT3G10760, UGE2, AT1G63520, AT5G46170, AT1G58320, AT5G01870, CYP71B2, HDG10, MYB5,
AT3G05940, AT5G57815, sks17, scpl38, AT1G27690, AT1G19230, AT1G53760, AT3G61690, AT2G09388, AT5G03060, AT5G37170, TET4, AT4G28240, SIP1A, LTP4, GAE3, HCF243, PSK1, EIF2 ALPHA, AT3G50840, MEE9, AT1G19968, MIR829, AT5G20885, AT5G34830,
AT4G25070, AT1G78750, MIR869, AT4G31640, AT2G18370, AT3G18950, AT2G25260, AT3G11290, AT3G61960, AT5G20460, GAE2, GLR2.5, AT5G43150, AT1G63640, HB24, EMB3010, AT3G22850, AT5G01200, AT5G41750, AT2G32750, DGR1, AT4G12190, FMO GS-OX4, HSL1, AT1G08750,
CLE20, AT5G32440, AT2G04680, GLUR2, Tic20-IV, GID1C, AT5G65687, AT5G48860, CIPK18, AT5G63905, AT2G47530, WRKY2, SYP31, MIR399b, AT5G37480, AT2G41705, AT5G38750, MYB26, ERF4, CAT3, AT4G19010, AT5G63145, AT4G02370, AT1G17680, TIP1;3,
KUP6, AT3G07850, AT5G05640, AT4G16444, AT2G39725, bZIP7, RRF, ISU1, SCPL19, AT4G08520, AT1G65481, HMT-1, AT3G58630, AT1G80580, AT3G46310, AT1G54280, AT3G52570, AT1G28260, AT1G66310, AT4G10170, NAP12, AT3G15070, BRC1, AT2G18810, GB2,
IRT1, AT5G54375, AT4G12230, MYB56, SVL1, DML1, AT3G24020, MAP18, RIN13, AT3G59680, AT1G56030, 4CL5, AT3G58240, AT2G45590, AT2G15770, AT1G36732, WCRKC2, LBD32, PIRL4, AT5G19090, AT5G66658, TRXF1, AT3G22260, BGLU15, AT1G11970,
AT1G05930, RALFL24, ICK6, ACA11, AT5G10990, UMAMIT43-psi, VDAC5, SCPL32, BRL3, APS4, AT4G10895, NdhL, SSL1, AT5G35960, AT2G21725, AT1G69523, AT3G20640, AT3G25640, LHY, FAH1, AT1G35430, AT5G10010, AT5G22400, AT4G08874, ATCHR12,
AT3G44570, ABCB6, AT5G52820, IRX15-L, AT4G05160, LBD37, NTL8, AT3G42660, AT2G30032, AT1G48490, AT5G35830, CYP96A4, DRT100, EDR2, AT4G10280, AT1G02070, AT3G26130, PLPB, AT5G56260, AT3G61480, AT4G30090, PSK6, AT2G29360, AT1G18470, AT4G08875,
AT1G18780, AT5G59000, Fh5, DIN11, AT5G44705, AT2G37520, QUL2, GH3.4, AT2G02730, AT4G17585, AT5G61260, AT2G39795, AT1G10770, AT5G51780, AT3G51620, AT1G14780, AREB3, KEA4, AT2G23230, MEE56, AT5G01290, AT2G39580, GolS4, AT5G41020, ATDOF4.2,
AT3G17150, COPT4, AT2G04800, AT3G17430, AT2G43445, PLDEPSILON, UDG4, NRT2.4, APG9, PSD3, AT2G23360, LEJ2, ZIP6, AT1G55805, AT5G13825, AT4G10470, AT2G18196, MAP1C, HXK2, AT5G62260, UBC25, AGAL1, LAS, AT3G13340, AT4G30990,
LCR75, AT3G36659, AT3G29000, AT1G19540, AT5G51650, SSP4b, AT3G18470, AT3G48420, AT3G61820, PLL1, AT4G10780, SYP23, MTM2, SBP1, AT3G50050, AT2G21390, COBL7, AT1G33070, BCA4, TRZ1, DREB2B, GUS1, AT4G37080, AT5G12420, TLP11,
AT1G51130, CAD6, PPC3, AT3G22150, AT3G56520, TASIR-ARF, AT1G13607, AT2G05830, AT3G60961, AT1G30660, AT5G54540, AT1G50630, ATSERAT3;1, AT3G04150, AT1G02480, NAM, AT1G76810, BAM2, AT3G15220, SFP2, AT3G24614, DHNAT2, AT1G02550, AT4G27740, AT5G17180,
WRKY69, AT4G14272, AT2G15630, MYB69, PGSIP1, AT5G42220, AT4G19480, AT5G22050, AT4G19910, CID6, TAA1, PFK6, ZAT, AT3G11740, UGT78D2, IDL3, AT1G52430, AT3G60897, AT5G42770, AT5G05070, SUVR4, AT5G09670, AT1G73430, FQR1, PLDP2,
AT4G16195, AT2G25640, AT2G32550, CYP702A2, AT2G24130, VPS24.1, AT4G28940, AT5G37310, AT1G26370, RLP34, TBL23, SKD1, AT4G24480, AT5G16500, RLK902, IAA31, AT5G48560, AT4G36000, BLI, AT5G65370, AT3G56610, AT1G11670, LSU2, AT1G04330, AT4G10507,
PBB2, AT2G31220, SIGE, PFI, AT5G07360, CB5-D, SK3, FAD3, AT1G56553, AT2G38370, ICME-LIKE2, IAA18, AT3G44150, AT4G14548, HXK3, AT1G64880, AT1G21420, TOPP8, AT2G19290, NDT1, AT1G08580, VPS54, AT1G11100, AT5G42660, SCPL43,
AT4G02540, HCF109, AT1G52615, PAP6, AL4, AT5G08650, AT1G43330, AT3G15900, AT2G03380, AT2G22750, EPC1, MAPR2, YUC9, KU70, AT1G77790, ABCB22, AT4G23780, APG7, AT1G72210, CYP71B35, AT3G42628, GPDHp, AT1G55040, AT5G38960, BG5,
AT1G52490, AT1G13609, AT4G07380, AT1G07220, AT4G36550, AT4G36032, SERPIN1, AT2G39170, DIM1B, AT4G39753, SCAMP3, AT1G29020, GILT, AT5G28470, UBA1, AT3G28680, AT3G49744, AT2G24550, AAE13, AT1G30845, CDPK9, AT1G30670, AT1G69900, LBD14, AT4G08868,
AT1G04171, AT5G18980, PFD5, GLTP1, UBC35, AT3G05170, AT5G48657, SK1, PPI2, AT1G02630, AT1G15400, AT5G15500, AT1G75420, AT1G24200, AT4G26490, AT1G71980, AT4G34600, AT4G21060, MCCA, PYL1, UMAMIT9, AT5G48060, AT5G19950, AT2G30600, ECR1,
NIC1, AT1G26330, AT4G22785, AT3G03700, AT5G01110, SDG40, AT1G03010, COB, AIRP2, HAT1, AGD8, AT2G37880, AT3G01130, AT2G27240, AT4G34800, AT2G15318, AT1G76980, AT5G41030, AT1G36390, CYP71B37, PFA-DSP4, PEL3, NTT, LSH9, PLC9,
AT5G38020, AT3G50030, HGL1, AT2G36220, CUL4, AT4G15061, AT5G41420, GIF2, AT5G19710, AT3G60490, MEE20, UPB1, AZG1, ATUBC2-1, FRU, AT1G64180, AT3G26720, AT4G36430, AT1G61065, FZR2, AT3G44240, AT4G14330, AGL61, AT1G27213, AT1G76720,
CYP79B3, ATM1, AT1G27260, NRB4, CM3, SCRL24, RABG3E, AT1G23030, XPB2, AT5G41770, CPC, OPS, AT5G14370, RIP1, MYB117, AT1G77093, AT4G37180, AT1G19600, ENODL16, AT3G58000, AT2G36780, AT1G02475, AT1G23710, ATA27, AT5G44150,
AT5G59845, AT5G60945, AT3G52460, AT2G22805, AT2G26680, AT5G60060, AT5G17340, MIR397b, AT5G24450, RALF1, AT3G28720, AT4G32605, AT1G12730, AT2G19700, STP1, AT4G14290, AT2G21780, ORP3B, AT2G21990, AT5G37360, DOF4.4, QRT2, AGP25, AT2G32030, AT4G18975,
RHA2B, AT5G46550, SPL14, PIP5K9, AT2G28920, AT5G59110, PEX6, AT5G23920, AT4G05630, AT4G10480, AT5G64816, AT1G32860, JAZ8, AT1G20967, MIPS1, AT5G60380, PER64, AT1G64420, AT1G53640, MTN1, AT3G53190, AT4G33710, NAC044, ALKBH2, ASIL2,
DiT2.2, NRT1.5, AT5G20856, AT3G11600, AT5G48790, AT2G44581, AT4G28290, AT2G31440, AT2G25310, AT3G61610, AT1G11630, ADA2B, TGA3, AT1G53400, AT3G61763, IRX14, KOM, AT1G76065, AT5G49540, AT1G61060, CYP714A1, AT2G45220, AT5G50840, AT1G67238, AT2G03310,
AT5G09630, AT5G03580, AT4G09560, IDL2, AT4G36560, AT5G02550, AT3G05610, AT2G25520, AT3G10060, ILP1, AT3G21330, RABG1, AT2G15240, AT3G16880, AT4G03220, AT3G31910, MAPKKK6, AT4G30030, AT4G14050, AT3G16680, AT5G51220, HDT4, WRKY59, AT3G27809, AT1G47380,
AT5G40720, BGAL12, TRI, AAE12, AT3G26511, AT3G17060, AT3G20590, MPK19, AT4G08949, AT1G10740, AT4G05018, AT3G19370, ATG13, AT1G53190, AT1G10440, AT1G57600, SHM4, AT5G64730, AT3G28321, PYD1, MIR169k, SCRL15, AT5G14030, AT1G06860, AT1G77800,
ANAC087, WRKY3, BZIP60, AT1G71690, UMAMIT12, CXE16, CNGC16, AT1G71450, AT1G56418, MYBR1, TRM28, BTS, AT5G55210, MRB1, CYP77B1, CYP71A20, AT1G63740, TBL9, SYP132, AT5G02530, AT4G12830, AT3G55590, DRL1, UVH3, AT4G01910,
AT1G71680, AT4G37409, AT2G11462, AT5G35430, RALFL4, HSP101, AT2G24810, AT4G01985, AT5G22150, AT5G61345, AT3G01310, AT5G64250, FKGP, AT3G03940, AT3G13435, IMPA-4, AT4G39830, AT1G80325, AT4G08230, AT3G58570, AT2G38380, AT3G29800, AT1G13680, MEE55, AT1G28306,
THY-2, AT2G26520, AT4G29310, AT2G14290, CIP7, AT1G49840, AT2G43660, ABIL4, AT1G54010, AT1G09575, WRKY53, CVL1, AT4G17486, AT1G52870, AT1G63590, AT4G28920, RR12, AT4G27885, PK3, PRT1, IRT2, AT1G22550, NF-YC9, AT4G10820, EMB140,
CNGC15, AT3G29570, AT4G01671, AT5G67220, AT1G54070, AT2G45610, AT3G55890, AT2G28360, AT2G03320, AT5G47940, AT1G77700, AT4G38690, AT2G47480, PTI1-4, RALFL22, AT5G28690, AT3G54080, UGT88A1, G2484-1, AT1G53541, AT3G16895, GH9C2, AT5G57120, KAPP, AT1G32700,
AT5G21125, AT4G29580, AT2G21465, AT5G65820, AT3G47400, AT2G26267, AT1G18390, AT3G49270, AT1G13670, AT2G31480, GYRB3, AT5G39365, LPPepsilon2, FPA, RECQL2, GAS41, GSH2, AT5G48470, MBD1, AT1G18560, AT3G19895, HAP8, AT1G35250, AT1G06135, GRL,
AT1G02320, AT5G19100, AT4G19645, LSM3B, AT1G72790, AT3G27250, RHS13, AT3G03240, AT2G37290, RKP, sks13, TRB1, NAC2, PIMT2, RALFL20, AT3G27410, SNL6, GSL04, AT1G21140, AT3G22270, VEP1, NHD2, SUN1, NRPE7, AT4G11430,
TRM21, AT4G27480, AT2G34320, AT4G11940, PHT4;5, XERO1, ALDH12A1, AT3G58165, AT1G34110, AT1G19390, ATG8F, AT1G02575, M17, AT5G22870, AT2G36860, AT2G42330, AT1G46912, AT5G39430, AT4G25386, ABCB4, AT4G12090, AT5G67540, AT4G25790, AT1G32360, AT1G33820,
AT5G43175, CYP71A12, FRA8, RTFL12, AT4G32020, AT1G79420, RHC2A, AT1G67025, AT2G02620, AT4G12530, GASA3, SQE2, HTA7, AT3G49710, TLP10, AT2G47320, AT5G59480, AT5G42530, AT3G05602, UGT85A1, MYB58, AT1G21530, IGMT2, SBH1, ROPGEF13,
WRKY62, CP1, UGT73B5, AT3G26380, AT5G02950, AT5G12043, ANNAT7, AT1G60590, SUVH7, AT5G67620, AT4G37660, AT3G53970, AT3G17950, AT1G01400, AFH14, AT1G55380, AT3G19560, AT5G46560, CLO4, GPT2, MENG, AT3G12000, AT4G01895, AT4G19980, AT3G14260,
GMD1, NUP155, AT4G37225, ERF53, AT5G66050, AT2G28370, HA1, AT4G26310, GOS12, AT5G38090, NIP5;1, AT3G42630, AT3G17998, AT2G23440, AT3G44700, AT1G14225, GAE5, AT1G50720, AT5G44390, AT2G37800, AT5G60553, AT3G44180, AT4G36945, AT4G39745, ATCTH,
AT4G23030, TBL14, AT2G30380, AT3G22710, AT3G45920, AT1G01990, AT3G16117, AT4G21700, AT5G24600, AT3G50570, AT4G01600, AT4G08263, AT3G24490, AT5G35526, AT3G46610, SAMC2, AT1G20300, AT1G53635, NCED2, AT4G05250, IPT1, CCP1, CYP78A5, AT2G19220, AT1G21925,
ASA2, AT4G39420, AUR1, AT2G25150, AT5G40640, AT5G01430, LRL3, BGLU34, AT2G27520, DUF9, AT3G57420, AT1G32720, AT1G29240, AT4G22160, MIR168a, AT5G02590, AT1G45163, CEV1, APT3, AT3G62940, AT2G16270, AT5G20000, AT3G23170, RTFL14, AT3G60090,
AT3G07660, AT3G27100, AT1G76250, AT1G67480, WOX7, AT2G06040, SUFE2, AT1G26290, AT2G44760, AT3G13480, SK2, AT1G06330, HB31, MSH5, GRP4, ABCG40, AT4G33310, AT3G46810, AT3G59870, AT1G17400, AT5G51845, AT2G22960, PIN3, AT2G17000, AT2G30505,
LCV1, AT4G27870, AT3G05990, AT1G06090, AT5G62330, MYC4, AT1G52695, AT5G04090, AT5G44940, PIRL5, AT1G23790, AT3G06000, PHL1, AT5G56530, AT5G38460, AT1G07128, NPC3, TPS02, AT2G39640, MYB25, NUB, UPS5, LINC1, AT2G07042, AT2G14700,
AT3G45500, AT4G26810, AT2G21235, AT4G39363, AT2G30430, AT2G12475, CAT6, AT5G51250, AT2G36026, AT3G52260, DRIP2, AT4G00315, AT5G48510, ABCG9, AT1G64020, FOP1, AT3G13760, AT1G48900, AT4G30000, VTC5, AT1G74510, AT2G31010, CML42, AT1G30790, RKD1,
AT5G58390, AT3G48760, P4H5, AT5G42290, SYNC1, AT1G15800, J8, AT4G32640, HVT1, ARF4, LCR69, AT2G03780, AT5G58530, AT1G66880, AT2G34820, CYP77A4, AT5G42350, AT2G40520, AT2G30820, AT1G69485, MYB78, UNE1, AT3G57800, AT4G22265, UMAMIT35,
AT5G65580, AT1G73660, APT1, CAT7, AT3G56408, FER3, QKY, AT1G30240, FIP37, MIR866, AT5G40275, AT2G05590, AT3G45555, AT4G11290, GSTU4, AT5G58830, AT1G68500, MLO14, AR791, ACHT4, TMK1, AAPT2, AT2G22340, AT4G16695, AT5G07315,
AT3G19410, LCR50, SC3, AT5G36200, AT2G27590, ERD3, CRF10, NPH4, EMS1, KING1, AT3G46960, NRPD1A, AT4G12220, MIR162b, AT1G60690, AT3G63390, PERK8, AT1G77940, AT3G48970, AT5G44250, MAP70-1, AT1G53620, AT5G38212, VAMP727, DBP1,
AT1G13780, AT1G62975, LCD, RPT6A, NIP1, AT5G59070, AGP31, CYP71B30P, AT4G08869, AT1G34220, AT5G16110, AT4G32390, AT4G14280, PSBY, AT3G43260, AT1G20100, AT4G27270, AT4G01703, RH8, AGO4, SWEET2, COPT6, mtLPD1, AT5G02650, AT4G30170,
AGD1, XID, AT3G46080, AT3G26390, AT1G75050, AT2G10260, AT2G10440, COR27, HP6, FHY3, AT1G34570, AT2G21100, BETA-VPE, AT4G34920, AT2G25190, AT2G03640, RAPTOR1, SAG12, AT4G37030, AT1G19160, ERD2, AT4G17430, bZIP44, GSTU16, RTFL10,
AT1G50350, AXL, AT2G42485, AT2G22440, HDG2, AT4G29750, HVA22D, AHL19, AT4G03723, AT1G73780, AT5G39090, AT1G21830, AT2G03790, AT3G24542, AT3G27831, AT1G32120, AT3G26510, HB21, AT5G46950, MYB3R-3, AT5G23280, AT1G80400, AT5G02230, AT1G49850, FAD6,
PRR3, AT3G10310, AT5G26130, AT4G22440, WRKY61, AT1G68600, AT5G47020, MES17, LD, AT5G41580, GRF3, AT1G13970, GolS3, PDCB3, FLA10, AT3G51140, SIR, AT4G40050, IRX14-L, AT1G63010, EMB1467, AT5G40300, TRO, AT2G34610, CYB-1,
MAPKKK7, AT2G16340, AT5G64790, AT3G10240, EXLA1, EIN2, RKD4, HTA12, AT3G01690, AT5G51770, TTL1, AT5G53592, AT1G52670, AT5G46900, AT4G20830, AT3G53170, AT1G04430, LRE, AT5G42950, TOM5, RRP41L, AT4G10520, AT4G07675, MYB305, RL6,
AT4G33110, UND, AT1G09060, PP2A, scpl44, RPAC43, AT4G16530, AT5G28220, RAP, AT4G02485, AT1G34844, AT1G10000, AT2G12977, AT5G08660, AT2G44410, AT5G01090, CSLC12, CHX6A, AT5G20550, AT3G24670, AT5G22450, AT5G47310, AT4G09690, AT5G42940, AT1G20690,
AT5G49200, AT3G14100, AT5G13720, NGA1, AT3G14280, AT5G15120, AAE17, AT3G15358, AT2G02610, RING1B, AT2G07521, AT1G68568, AT2G15025, WHY3, UCL1, AT4G05170, ROPGEF11, SUP, GPT1, AT3G48540, AT1G10657, RPS5B, EMP1, AT2G23118, AT1G22230,
AT4G18823, CYS2, AT2G36410, AT3G58260, AT3G52920, PLP9, AT2G47820, AHL1, AT2G31981, AT3G17670, AT3G20380, ABIL3, AT4G13760, JAZ3, INH3, AT2G22510, AT5G06330, AT5G41490, ATL15, AT3G09405, AT5G06350, EMB3114, HCA2, LCR29, AT3G01400,
WRKY28, FAR8, AT1G33090, SDN3, AT2G02170, AT4G01960, AT4G32330, AT2G26120, AT5G44572, AT5G38620, CAMBP25, CYP705A32, RSL2, AT1G24480, ASL5, VIM4, AT2G14378, AT4G28840, AT2G30930, AT2G13840, LSM1B, AT3G19320, PME44, AT1G03020, AT4G08867,
AT1G53100, AT3G48860, AT5G45640, AT1G66830, BPM4, MIR417, WRKY38, AT2G43470, AT3G46110, ckl10, AT1G15060, TPK4, OFP1, AT1G69800, AT2G16490, AT5G25010, D27, TBP1, AT5G10950, AT2G45750, AT4G17440, AT5G05180, AT5G49610, AT3G48210, AT1G11020,
AT3G52800, TK1b, NF-YA9, AT4G15975, BGAL3, RHA2A, AT1G69250, CDKB1;2, UBC3, ZCF37, AT5G38490, AT5G53110, AT2G40570, AT5G26740, NIA2, GRF9, AT3G59480, SCR, AT1G77815, AT2G35585, AT3G18700, AT1G69570, AT5G59450, AT1G30300, AT4G22420,
AT5G09490, AT1G27540, AT5G47890, WIP3, COP8, AT4G12005, WRKY6, AT3G30370, AT3G30391, AT5G48310, AT4G25433, AT4G17080, PPC1, AT5G56990, AT5G12050, AT4G14105, AT5G12323, ATXR2, DOF4.7, GLR2, AT2G31560, TSC10B, AT5G50100, AT3G49450, MYB105,
AT3G26590, NiaP, ATCS, AT5G15510, NUC, AT3G61500, MIOX4, XRN2, UMAMIT46, AT3G58890, TBL19, AT1G73602, AT1G22100, MYB109, AT1G35340, ALP, AT2G04100, AT1G23300, AT5G22560, AT1G26620, AGO3, AT2G40310, EML2, CYP81F2, AT2G42080,
SAR2, OBP1, AT1G60200, RPL34, TPS13, CIPK7, ACHT5, CYP82G1, AT2G03821, AT2G03822, AT4G16470, PRA8, FDM2, WSD1, HAI2, AT4G18850, IQD5, HEXO3, AT3G28958, HDG3, AT5G64600, AT3G44940, AT1G45688, AT5G07322, AT5G24880,
EMB3141, BBD1, AIB, AT1G10610, AT4G05030, AT4G01670, AXS2, PAF2, CRF5, UKL3, AZI1, DFC, AT3G62050, AT1G17630, AT3G20620, AT2G35580, A/N-InvD, AT3G62070, AT1G25300, AT5G49770, TK1a, BCB, SAMDC, GSR 1, AT1G13755,
AT3G23633, AT3G47190, AT3G03550, AT1G67590, HKL3, AGL53, AT2G36650, AT1G04570, AtS40-3, CYP78A6, SPT16, STIPL1, AT3G13370, TBL38, ALF5, AT2G04840, AT3G59170, AT1G62480, EXL2, AT4G16070, AT5G22890, GTE6, TAS1B, AT3G50340, TPS10,
EULS3, AT1G66360, AT4G15160, UMAMIT11, AT5G64342, AT5G20225, PME3, PHE1, UGT73C2, GRP-3, AT3G05220, AT1G49360, AT3G62370, AT5G16070, AT5G56075, PCS1, UGT84A4, NF-YB1, AT5G35170, ORP1C, AT1G47655, AT1G08592, LCR54, AT2G40580, AT1G62320,
ATG8D, AT4G30490, PETC, OTP51, ALPHA-VPE, AT3G05260, TOC75-IV, AT1G27850, AT5G39560, PHV, FU, AT4G04925, AT4G19970, TPR2, YLS7, LOX3, AT5G61280, GEM, AT4G14370, AT3G32940, AT5G33390, AT3G44190, AT1G11560, AT2G39000, AT5G36260,
AT2G29040, AT1G79160, AT4G15650, AT1G73600, ILL6, AT5G23600, AtCDC48C, AT4G32290, AT5G24820, GRXS17, AT5G44830, TBL15, MIR156d, AT1G15670, AT3G21140, AT2G20050, AT2G15020, NF-YB2, AT3G12350, MEE62, SAP7, AT5G14940, AT1G60240, AT5G28300, AT1G73610,
TBL2, TDT, PS1, AT3G06868, LPP2, AGT, NAC041, AT1G50020, AT5G47070, AT1G51810, AT2G04066, AT5G19340, AT4G12617, AT5G46530, ORTHL, AT5G44730, AT5G48630, ACP3, AT4G23000, AT1G29290, AT2G04046, OCT5, BRM, DHAR2, PnsB3,
AT1G65210, MAKR4, AT3G14205, AT1G03590, XPB1, AT5G49600, AT1G11765, AT1G34070, MYB42, RRA2, AT5G17540, SPL7, GRF2, ABCG33, AT1G14560, AT1G63140, PPD5, ENP, AT1G33612, GH9B5, SnRK1.3, AT4G30330, AT5G35510, AT2G36885, AT1G19380,
AT2G03936, AT3G42770, ARF16, AT3G05935, ABCB29, AT3G59660, ELP, AT5G11560, AT4G29950, AT1G32710, AT3G45740, CUL1, AT1G21940, CIPK25, AT5G37890, AT2G33550, PTB1, GONST1, FUT9, ARF17, AT1G31710, AT2G42150, AT2G15910, REF6, AT2G17760,
JAL33, CYCB2;1, AT3G46680, AT1G20110, TO1, AT4G34630, GAE6, AT4G09160, HSP91, AT3G28820, AT4G18870, AT4G31510, AT2G22942, RH39, AT3G03272, UGT85A3, AT5G26150, HB32, AT4G33820, BRL1, AT5G35698, XT2, AT5G26080, ENODL11, GATL7,
AGP15, NAP, AT2G28671, AT4G26030, AT3G15630, AT5G03510, ATPI4K ALPHA, SAP, AT5G67340, MAD1, AT1G74320, AT3G32040, AT2G27360, DIR1, AT5G07675, PAB2, AT2G23067, AT5G47730, EMB3006, AT5G42720, LCR82, AT1G80510, AT4G33560, GCR1, AT4G18860,
AT2G30985, ULT2, AT1G52950, AT5G41440, AT5G11910, AT1G77100, STK, CID11, AT3G44428, AT1G27350, AT5G09672, SAP130b, B70, AT5G26890, NFU3, HPT1, AT5G24810, AT4G08580, LCR76, AT1G55220, HDH, BLH8, AT3G32052, AT1G28030, POK1,
FBA8, AT5G35525, FRO2, AT4G14251, RR10, AT1G24148, PP2-B5, AT3G46890, AT1G78060, AtPOT1b, AT1G25472, AT1G01305, AT3G51700, AT3G50040, AT2G05910, AT1G34160, AT1G35320, AT3G52561, AT4G32285, AT5G24430, AT1G11592, AT1G15002, AT3G21810, AT2G41670, AT1G63060,
NPR1, AT1G28250, CID8, AOX1B, AT1G26270, SOM, AT5G12440, AT3G43910, AT5G45880, SCRL16, AT1G02350, NCED6, AT2G17880, EIF4E, AT1G24388, MYB29, AT2G44020, ALDH22A1, HDA6, AT1G66220, NTH2, AT4G38052, AT5G45220, NAC074, AT1G43610,
AT3G07870, AT5G18740, RAD23D, AT5G16680, AT2G12400, AGL99, AT5G15790, BGLU35, AT5G37473, AT3G30460, CLC-A, AT5G27330, AT3G16840, GH3.3, AT2G06090, AT1G09500, AT3G42970, AT2G45540, AT1G09195, AT3G27150, AT5G53620, VPS45, AT4G22720, AT3G15605, BEL1,
AT2G41120, ARI14, AT4G03130, AT3G04170, AT5G41720, AT4G18300, AT5G61670, GT72B1, CLV1, RHS14, SYP71, NAC042, AT4G26060, AT1G02952, AT3G57630, AT5G37430, AT1G45100, CYP81F4, AT4G25845, AT4G30400, AT5G05090, AT3G27140, AT3G49550, AT4G15955, AT5G53490,
AT5G01881, AT3G60320, AT4G15040, LDL3, AT1G19460, TBL41, RPN5B, AT1G26771, AT4G00420, AT3G57030, AT5G52270, AT5G24200, AT5G19050, IRX9, AT5G24130, MC7, PDC3, MBD9, AT4G32780, AT2G46890, DAR3, NHX5, AT4G39140, ABCC2, NAC100,
PYL2, AT5G25100, nMAT1, AT2G03410, SKOR, AT5G57710, AT4G26180, AT5G39581, AT3G17560, AT5G43030, AT2G03570, MES5, YAK1, AT1G19000, EMB2001, SRS4, CPFTSY, DPB, CYP90D1, AT3G56880, MYB73, AT5G55430, AT5G10050, AGL57, AT1G67530,
emb2734, CBL1, CHI, TUA1, AT4G33040, AT1G62050, HHP5, ARI11, VEL1, AT5G06790, AT4G35987, AT5G22920, AT2G46535, AT4G17670, AT1G72800, FUT11, AT3G03510, AT4G22430, AT4G24275, CYP710A1, EMB506, LYM2, AT1G02300, RIC10, AT5G58510,
AT4G34930, AT-HSFA5, AT1G55615, AT4G39615, ASP1, DELTA-VPE, AT2G45720, CPR1, GRIK2, AT3G60200, TBL7, AT4G23680, NDA2, AT1G29785, OFP12, AT1G59835, POP2, WRKY58, AT5G45290, TADA, MYB27, ASP4, AT1G51910, AT3G15200, COW1,
AT3G04732, AT5G67050, AT3G29075, AT4G10270, AT1G74290, AT2G09795, LSD1, MIR845b, AT4G11230, AT3G57120, RHM3, AT4G34035, MIR839, ACO1, WEE1, ABCI21, AT1G10650, PHT3;2, GID1A, AT1G70020, AT2G16250, TBL24, AT3G61420, AT5G54870, AT4G05140,
AT1G01300, BETAG4, AT1G18700, MBD7, PP2-B12, PLP1, AT4G26020, AT1G49980, AT5G47435, AT4G09462, AT5G25000, AT1G75650, SWEET12, AT1G73325, AT4G16146, VGD1, ICK3, AT2G03390, UNE11, AT3G23175, LPPepsilon1, AT4G20920, AT3G03280, UBP21, AT4G30010,
NEK6, AT2G16385, AT5G37950, AT2G25697, AT2G42247, AT1G57777, AT4G37550, AT5G44360, IQD27, AT3G15480, AT2G43960, AT4G37510, AT3G05770, AT1G30755, FOLB2, AT3G09950, AL7, AT3G50230, AT4G11000, CSTF77, AT4G17610, AOC1, AT4G03811, DD46, AT1G48100,
AT1G71200, DWF1, AT4G39720, AT3G52605, AT3G54802, AT5G17500, AT5G10410, CALS1, NET1C, SCRL18, AT3G22800, HSP81-3, AT4G39610, HAG1, POLGAMMA2, AT1G29760, GAMT2, AT4G03090, AT3G16580, AT5G20500, AT5G38610, AT1G09490, EMB2016, cwINV4, AT4G37520,
EDE1, PMEI1, bZIP19, AT5G60370, AT3G45638, CR88, AT1G63295, AT1G72855, AT2G37610, AT2G41380, AT1G64450, TON1A, LIL3:1, AT2G15260, AT2G41233, RBP47C', AT5G42235, FLN2, AT5G17190, AT2G17590, NIP3;1, AFP2, ALB1, EXL4, CESA6,
AT2G27930, ARV1, AT4G37810, AT2G19240, PCK2, EMB25, AT5G38010, AT1G76670, AT2G48130, AT2G13422, GLYI4, AT2G02960, HLS1, AT3G20370, AT4G11300, LYC, AT3G14380, AT5G15948, LCR32, AT5G05282, AT2G40910, AT4G11560, AT1G08670, AT2G18840, CBL8,
AT2G46050, AT5G41400, AT4G10030, UNE4, NAC067, CSLD4, AT3G47030, AT1G05780, FIB2, emb1138, MYB121, AT5G44569, AT5G51400, AT2G28625, AT1G61600, MDP40, AT4G10360, AGP13, AT1G63110, ABCA1, AT3G47295, UMAMIT30, AT2G01818, TOM3, AT5G24610,
GTE7, HB5, AT5G02330, AT3G62120, PNM1, AT1G60360, MPK14, AT4G27450, NHD1, AT4G20080, nPAP, AT4G19500, AT4G33720, AT3G28710, AT3G49305, EMB1873, AT5G63630, SD2-5, AT5G65920, AT4G18030, AT3G13510, AT3G44710, AT5G45210, GDU3, LCR7,
NAC011, ARA12, AT1G56660, AT2G05410, NUDT8, SYP52, AT3G52710, AT4G34330, BEE3, UMAMIT22, AT3G57220, MLO11, AT5G65530, MAP70-5, AIR12, AT2G18980, SUVH5, AT3G56260, AT5G14130, AT2G24350, PAP20, MIR395c, AT1G35560, AT2G25370, PRA1.B4,
PUB15, IAR3, AT1G32020, AT1G75400, LRL2, AT4G07965, AT5G28320, RbcX1, AT4G22050, GLN1;5, MIR404, AT2G04037, J2, AT3G16850, PIN6, ROPGEF7, PAT1, AT1G64190, AT3G28670, AT2G14070, AT3G07380, AT1G57790, AT5G13560, MAG2, AT5G54520,
ELP6, NPL41, AT1G47280, POLH, AIR1, AST91, AT4G19180, AT4G12850, AT4G12950, CYP86A2, AT1G54770, AT5G42203, AT5G39493, AT1G13130, IND, AT1G50290, XI-I, AT5G19890, LCR40, AT4G19940, AT5G46100, scpl28, CAM6, AT5G44850, AT2G19970,
AT1G68330, PIRL6, AT1G67325, AT1G06760, AT1G33102, AT4G13370, DIR6, TET11, TBL18, AT3G09960, AT4G12410, AT4G15790, MYB21, MYB55, AtIPCS2, AT1G47317, AT4G01355, AT1G15015, LCR81, AT2G38000, NUDT11, AT2G20463, AT4G15710, AT3G22700, AT1G18760,
AT1G77655, UGP3, SOB3, AT5G28060, AT5G48595, AT5G28040, ALY2, AT5G50360, AT3G05110, AT1G21660, AT1G02700, TTG1, HB-3, AT3G05905, AT5G43200, AT2G24545, PLS, AT5G50011, AIG1, AT5G24320, AT1G22440, AT1G27700, ABCB19, AT5G50915, NIT1,
AT2G33710, AT5G02070, AUG3, AT1G11960, AT2G26240, AT5G65170, AT5G53750, AT4G16510, BOU, UBA2A, AT5G66670, AT2G43320, AT3G23200, GSTU3, AT5G14360, RKD3, SCPL12, AT3G01410, INO, AT5G15050, AT5G61865, TRM11, AT1G10652, CRF2, AT1G62970,
HK5, WRKY24, AT3G50810, AT1G16860, AT2G15560, SWEET17, PP2A-4, FYD, HDG11, AT2G36792, AT2G37600, AT3G46470, RING1A, AT5G38710, AT3G13900, ORC3, PERK4, PSB28, AT4G11860, WRKY18, AT2G46420, AT1G57620, AT2G39520, SPL, INT1,
WRKY65, AT3G02160, AT5G40680, AT5G24870, AT1G17780, XPL1, ATOZI1, AT1G76230, SBT4.12, AT2G44304, AT2G40620, VIM3, AT5G63940, AT3G11950, PLA2-ALPHA, AT1G24420, TBL43, AT3G17920, STS, AT5G51890, cPT8, GSTF6, AT3G46370, AT1G04390, AT1G35710,
SRS5, AT5G26770, SWEET14, AT1G09935, PnsL1, AT1G77770, YUC7, PLDGAMMA3, AT1G78860, AT1G75880, AGL66, MTO3, AT5G19070, AT1G50970, UBP9, RPN1B, RTFL6, bHLH39, ABF1, AT1G52350, AT4G00955, AT3G04590, AT4G16807, AT5G06270, TBL1,
ZIP7, BZS1, WRKY14, AT1G10730, XGD1, AT1G58602, AT1G37162, CYP716A2, AT1G77750, AT4G01245, PWD, CYP72A14, AT4G10730, CRL, G6PD6, AT4G36860, CDF2, AT2G16230, QRT1, AT5G47290, RTL1, GASA2, AT2G43140, AT1G61280, AT3G04903,
XTH20, AT4G15150, AT2G03500, AT5G24316, AT4G08176, AT3G01860, AT5G37070, AT4G13710, AT3G13980, AT4G38640, AT5G42640, HDG9, AT3G06840, AT5G23690, AT3G05830, GolS2, AT2G35310, MYB85, AT2G39130, AT5G27140, AT5G15180, AT4G33905, AT5G08050, RING, AT2G33490,
RL3, AT5G52750, AT5G26360, AT3G58880, AT3G17830, AT4G16240, AT5G15570, AT1G68710, AT2G27950, AT5G40620, LCR13, AT3G31430, ATXR5, AT2G16860, AT2G05160, AT5G50801, AT5G12220, AT2G14692, AT5G27495, MYB10, GA3OX3, PAP9, AT5G11420, AT5G35970, AT4G27890,
AT4G06676, AT1G11780, WAG1, LPA1, AT1G78500, AT3G01450, AT5G48590, AT4G14103, AT1G11620, AT1G60970, GAE1, AT2G16900, AT4G13320, AT5G26840, MYB6, AT3G13010, AT1G02870, SAG21, ACT11, AT5G01800, MUM4, LCR55, AT5G42760, AT5G20810, ALMT1,
AT1G20070, SUS6, AT4G29570, ABCI16, TRN1, ATPK7, AT1G74820, AT1G04780, RPA70C, AT4G31140, TAF4B, LHCB2.1, XRN3, AT5G27430, REM22, AT3G50520, TPP2, AT5G54360, AT5G01260, AT1G33230, AT3G22160, AT2G05914, AT5G47490, MAPKKK14, AT4G27415,
AT4G00350, AT3G03828, AT3G25290, CSN6B, AT4G22235, RAP2.7, AT1G19320, LOG9, AT4G10870, NIT3, STP11, SRT1, EDS1, NIT2, AT4G36960, AT1G21950, AT2G03667, AT3G11000, AT3G01940, AT1G75360, RSH2, AT5G22090, AT1G48095, AT2G33390, AT5G04480,
AT3G51950, RPN13, AT1G29770, AT2G28725, AT1G64890, AT4G05265, SDG11, AT3G58030, VPS60.2, ABCA7, PUM4, AT3G51200, MYB115, AT5G55580, EP3, AT5G45240, tny, AT1G29870, AT4G17260, AT1G61260, AT1G58390, AT2G04235, AT2G43800, AT1G67270, MIRO2,
BGAL8, AT3G29760, AT4G06744, AT2G33160, NTMC2T2.1, RIC6, SKIP2, ATSYP24, PGN, SPT42, LHB1B1, ECT10, AT1G05280, AT3G11405, AT2G38510, AT1G34300, AT4G01130, scpl4, AT2G14690, XPO1B, AT3G59800, AT1G76630, RBL4, AT3G49350, AT2G42370,
MIR824, HA3, HB6, AT1G73760, BLH5, AT1G54020, AT5G14390, AT1G56680, STP2, AT3G15300, LEA18, AT4G10890, GLYI8, JAZ10, AT5G08440, AT1G15772, AT2G30050, FLC, AT4G23895, AT5G57830, AT5G53410, MYB74, AT1G36310, AT3G54760, AT1G03982

Regulon: AtHB23 binding targets
Family: ZFHD
Product: homeobox protein 23
GEO sample: GSM1925737
